Organism: Xenopus tropicalis
Source: Alliance of Genome Resources disease annotations
Evidence codes: IEA electronic annotation

Associated genes (62):
- eef2.2 (eukaryotic translation elongation factor 2, gene 2): implicated via orthology, IEA based on EEF2 (Hsa)
- pbx1 (pre-B-cell leukemia homeobox 1): marker via orthology, IEA based on PBX1 (Hsa), Pbx1 (Rno)
- lgr4 (leucine-rich repeat containing G protein-coupled receptor 4): implicated via orthology, IEA based on Lgr4 (Mmu)
- epo (erythropoietin): implicated via orthology, IEA based on EPO (Hsa) | marker via orthology, IEA based on EPO (Hsa), Epo (Rno)
- serpine1 (serpin peptidase inhibitor, clade E (nexin, plasminogen activator inhibitor type 1), member 1): marker via orthology, IEA based on SERPINE1 (Hsa)
- bcl2 (B-cell CLL/lymphoma 2): marker via orthology, IEA based on Bcl2 (Rno)
- mhc2-dab (major histocompatibility complex, class II, DA beta): implicated via orthology, IEA based on HLA-DQB1 (Hsa), HLA-DRB1 (Hsa)
- fas (Fas cell surface death receptor): marker via orthology, IEA based on FAS (Hsa)
- opa1 (optic atrophy 1 (autosomal dominant)): implicated via orthology, IEA based on OPA1 (Hsa)
- vegfa (vascular endothelial growth factor A): implicated via orthology, IEA based on Vegfa (Rno)
- sqstm1 (sequestosome 1): marker via orthology, IEA based on Sqstm1 (Rno)
- optn (optineurin): implicated via orthology, IEA based on OPTN (Hsa)
- gem (GTP binding protein overexpressed in skeletal muscle): marker via orthology, IEA based on Gem (Rno)
- foxc1 (forkhead box C1): implicated via orthology, IEA based on FOXC1 (Hsa)
- pitx2 (paired like homeodomain 2): implicated via orthology, IEA based on Pitx2 (Mmu)
- becn1 (beclin 1, autophagy related): marker via orthology, IEA based on Becn1 (Rno)
- rftn1 (raftlin, lipid raft linker 1): marker via orthology, IEA based on RFTN1 (Hsa), Rftn1 (Rno)
- vegfb (vascular endothelial growth factor B): implicated via orthology, IEA based on Vegfa (Rno)
- selenbp1 (selenium binding protein 1): marker via orthology, IEA based on SELENBP1 (Hsa)
- eef2 (eukaryotic translation elongation factor 2, gene 1): implicated via orthology, IEA based on EEF2 (Hsa)
- ngf (nerve growth factor): marker via orthology, IEA based on Ngf (Rno)
- nefh (neurofilament heavy chain): marker via orthology, IEA based on Nefh (Rno)
- LOC108647333 (mucin-2-like): marker via orthology, IEA based on MUC5AC (Hsa)
- cntf (ciliary neurotrophic factor): implicated via orthology, IEA based on CNTF (Hsa); IEA based on Cntf (Rno)
- wdr36 (WD repeat domain 36): implicated via orthology, IEA based on WDR36 (Hsa)
- txnip (thioredoxin interacting protein): marker via orthology, IEA based on Txnip (Rno)
- ntrk1 (neurotrophic receptor tyrosine kinase 1): marker via orthology, IEA based on Ntrk1 (Rno)
- muc5ac (mucin 5AC, oligomeric mucus/gel-forming): marker via orthology, IEA based on MUC5AC (Hsa)
- sh3pxd2b (SH3 and PX domains 2B): implicated via orthology, IEA based on Sh3pxd2b (Mmu)
- tnf (tumor necrosis factor): marker via orthology, IEA based on Tnf (Rno)
- hdac1 (histone deacetylase 1): marker via orthology, IEA based on HDAC1 (Hsa), Hdac1 (Rno)
- myoc (myocilin, trabecular meshwork inducible glucocorticoid response): implicated via orthology, IEA based on MYOC (Hsa)
- lingo1 (leucine rich repeat and Ig domain containing 1): implicated via orthology, IEA based on LINGO1 (Hsa)
- XB5909790 (MGC80314 protein): marker via orthology, IEA based on Txn1 (Rno)
- ace2 (angiotensin converting enzyme 2): implicated via orthology, IEA based on Ace2 (Rno)
- anxa3 (annexin A3): marker via orthology, IEA based on Anxa3 (Rno)
- ptpn11 (protein tyrosine phosphatase, non-receptor type 11): marker via orthology, IEA based on PTPN11 (Hsa), Ptpn11 (Rno) | implicated via orthology, IEA based on Ptpn11 (Rno)
- mas1 (MAS1 proto-oncogene, G protein-coupled receptor): implicated via orthology, IEA based on Mas1 (Rno)
- bad (BCL2 associated agonist of cell death): marker via orthology, IEA based on Bad (Rno)
- jun (jun proto-oncogene): marker via orthology, IEA based on JUN (Hsa)
- cfh (complement factor H): marker via orthology, IEA based on CFH (Hsa)
- hnf4a (hepatocyte nuclear factor 4 alpha): marker via orthology, IEA based on HNF4A (Hsa)
- mmp9.2 (matrix metallopeptidase 9 gene 2): marker via orthology, IEA based on MMP9 (Hsa)
- svep1l (sushi, von Willebrand factor type A, EGF and pentraxin domain containing 1 like): marker via orthology, IEA based on CFH (Hsa)
- ptgs1 (prostaglandin-endoperoxide synthase 1): marker via orthology, IEA based on PTGS1 (Hsa)
- epor (erythropoietin receptor): marker via orthology, IEA based on Epor (Rno)
- ago2 (argonaute 2, RISC catalytic component): implicated via orthology, IEA based on AGO2 (Hsa)
- apoa4 (apolipoprotein A4): marker via orthology, IEA based on APOA4 (Hsa)
- bax (BCL2-associated X protein): marker via orthology, IEA based on Bax (Rno)
- ccr2 (chemokine (C-C motif) receptor 2): marker via orthology, IEA based on CCR5 (Hsa)
- ccnd2 (cyclin D2): marker via orthology, IEA based on Ccnd2 (Rno)
- atf2 (activating transcription factor 2): marker via orthology, IEA based on Atf2 (Rno)
- mettl23 (methyltransferase 23, arginine): implicated via orthology, IEA based on Mettl23 (Mmu)
- bdnf (brain-derived neurotrophic factor): marker via orthology, IEA based on Bdnf (Rno) | implicated via orthology, IEA based on BDNF (Hsa), Bdnf (Rno)
- ntrk2 (neurotrophic receptor tyrosine kinase 2): implicated via orthology, IEA based on Ntrk2 (Rno)
- map1lc3a (microtubule associated protein 1 light chain 3 alpha): marker via orthology, IEA based on Map1lc3a (Rno)
- cdkn1b (cyclin-dependent kinase inhibitor 1B (p27, Kip1)): marker via orthology, IEA based on Cdkn1b (Rno)
- sncg (synuclein gamma): marker via orthology, IEA based on SNCG (Hsa), Sncg (Rno)
- ngfr (nerve growth factor receptor): implicated via orthology, IEA based on Ngfr (Rno)
- mas1l (MAS1 proto-oncogene like, G protein-coupled receptor): implicated via orthology, IEA based on Mas1 (Rno)
- LOC100497496 (coagulation factor XIII B chain): marker via orthology, IEA based on CFH (Hsa)
- foxd3 (forkhead box D3): marker via orthology, IEA based on FOXD3 (Hsa)

Further genes annotated to more specific terms (67):
acvr1, adipoq, adrb1, adrb2, afap1, anapc2, apcs.2, apcs.3, apoe, asb10, cat, cat.2, cat.3, cav1, cav2, cdk7, cdkn1a, cdkn2b, clu, col18a1, col6a3, crp.1, crp.2, cyp1b1, edn1,
efemp1, eln1, esr2, fbn1, gmds, gpnmb, gstm1, gstt1, gucy1a1, hgf, hspd1, il10, il6, loxl1, lrp2, lyst, mbl2, meis2, mmp1, mthfr, myrf, nos3, ntf4, ntm, ogg1,
pax6, pon2, prss56, sbf2, slc1a1, slc1a3, slc4a4, sod1, sod2, stra6, tap1, tbk1, tek, tfap2b, thbs1, tp53, tyr

Disease: glaucoma
An eye disease that is characterized by an unstable or a sustained increase in the intraocular pressure which the eye cannot withstand without damage to its structure or impairment of its function.
Identifier: DOID:1686
Synonyms: glaucomas
Parent terms: is a eye disease; is a ocular hypertension
Child terms with annotated genes: primary congenital glaucoma (6); proximal renal tubular acidosis-ocular anomaly syndrome (1); Weill-Marchesani syndrome 2 (1); anterior segment dysgenesis 3 (1); anterior segment dysgenesis 4 (1); open-angle glaucoma (58); phacogenic glaucoma (16); angle-closure glaucoma (19); neovascular glaucoma (4); Early-Onset Glaucoma (1)
